Gene list: epidermal placode
Species: Danio rerio
Database: FishEnrichr library Anatomy GeneRIF Predicted zscore
Set type: genes predicted for the term from their co-expression with genes already linked to it

Genes (43):
- alcamb (activated leukocyte cell adhesion molecule b)
- cd2ap (CD2 associated protein)
- cdx4 (caudal type homeobox 4)
- cemip2 (cell migration inducing hyaluronidase 2)
- cfl1l (cofilin 1 (non-muscle), like)
- cldnb (claudin b)
- cldne (claudin e)
- col4a5 (collagen type IV alpha 5 chain)
- col4a6 (collagen, type IV, alpha 6)
- crabp2a (cellular retinoic acid binding protein 2, a)
- crabp2b (cellular retinoic acid binding protein 2, b)
- dld (deltaD)
- dlx3b (distal-less homeobox 3b)
- erbb3a (erb-b2 receptor tyrosine kinase 3a)
- fgfr1a (fibroblast growth factor receptor 1a)
- foxi3a (forkhead box I3a)
- gata2a (GATA binding protein 2a)
- gcm2 (GCM transcription factor 2)
- gli2a (GLI family zinc finger 2a)
- gpc4 (glypican 4)
- her8a (hairy-related 8a)
- hes3 (hes family bHLH transcription factor 3)
- hoxd4a (homeobox D4a)
- ism1 (isthmin 1)
- jupa (junction plakoglobin a)
- lamb1a (laminin subunit beta 1a)
- lum (lumican)
- net1 (neuroepithelial cell transforming 1)
- pak2a (p21 protein (Cdc42/Rac)-activated kinase 2a)
- pax9 (paired box 9)
- ptgs2a (prostaglandin-endoperoxide synthase 2a)
- rax (retina and anterior neural fold homeobox)
- rpl36 (ribosomal protein L36)
- sec31a (SEC31 homolog A, COPII coat complex component)
- sfrp1a (secreted frizzled-related protein 1a)
- smo (smoothened, frizzled class receptor)
- tfap2c (transcription factor AP-2 gamma (activating enhancer binding protein 2 gamma))
- tp63 (tumor protein p63)
- twist2 (twist2)
- wls (Wnt ligand secretion mediator)
- wnt5b (wingless-type MMTV integration site family, member 5b)
- yap1 (Yes1 associated transcriptional regulator)
- znf503 (zinc finger protein 503)
